Transcription factor: HOXA9 (homeobox A9)
Organism: Homo sapiens
Source: ChEA3 tissue library, ovary
Content: genes co-expressed with the factor in samples of this tissue

Co-expressed genes (300):
HOXA7, HOXA11, HOXA10, PRKAA2, SCIN, CTB-162E12.1, DNER, SLC16A4, ATP5PBP2, AC018804.6, MSX2, NKX6-3, NALF1, CTB-75G16.1, KLHL13, RELN, RP11-561N12.8, RP11-452D2.1, RP11-667K14.8, OR4A45P, RP3-467N11.2, PRELID1P2, IGLV3-32, EEF1GP6, MTND6P18,
KCTD9P2, AF196972.4, RP11-831F12.3, AL772307.1, RP11-420J11.1, GLULP4, SP9, HAVCR1, RP11-537I16.2, RP5-875O13.7, JKAMPP1, HOXA5, RP11-54I5.1, RP11-123J14.4, PTPN2P1, NPNT, KCNA1, RP3-323K23.3, AC002543.2, YBX2P1, RP11-468E2.6, OR10V3P, POU3F2, AC090453.1, EIF4BP9,
RPS10P16, SFTPA2, NPM1P38, BICC1, POM121L10P, CLEC4D, VSTM2B, INTS6P1, IGFBP7, SRGN, RP11-347C18.4, ADGRG6, LIPF, KRT18P29, RP11-486G15.1, LRRC43, RP11-713C19.2, RP11-248J23.7, PNKDP1, LANCL1, RPL7AP28, GFM2, DPY19L1P2, ACO1, GALNT11,
PPIAP7, DMRTA2, GALNT14, TFAP2B, OGFRL1, BTBD3, RPL15P3, ZDHHC8BP, TCP10L2, GS1-164F24.1, OPN3, OR10J6P, ADAT1, YPEL5P2, HOXA10-HOXA9, OTOR, OTUB2, MATCAP2, SPNS2, ACSM6, ADAM9, SIGLEC18P, ADAM21, KRT8P49, RPL7P12,
AC092610.12, RBPJL, MPIG6B, NDUFB4P8, RP4-591B8.2, BMP6P1, PURG, SNX10, MAGEA8, SFRP1, RP11-1094M14.7, MYL3, GJA9, FLRT3, CTC-287O8.1, BARX1, SMTNL2, IFNWP19, IGLVV-58, RP11-267M23.6, POFUT4, FAT1, POU3F3, RP1-241P17.4, RP5-827A12.2,
GLRB, MIER2, AC010970.2, RPL21P44, FAM47B, PEG10, ZNF135, USP17L8, KIFBP, RP4-559A3.7, FIBCD1, PLCXD2, RPL7AP8, C12orf75, RP9, DNAJC19P9, KCNIP1, RP1-228P16.1, UEVLD, EIF4EP3, SLC1A1, EREG, RPL23AP10, GINM1, PRSS46P,
LL22NC03-30E12.13, ACOT9, NPM2, P3H2, PKDREJ, ITGB1, LAMA1, UBASH3B, RP11-335G20.7, ASS1P2, OPN1MW2, DNAJC28, GAS2L3, GCNT2, GAL3ST2, SERP2, DDX59, GSDME, OPN1LW, CRYZ, ACBD5, TPM3P6, POGLUT2, WWC2, TEX21P,
PCDH20, DNM1P34, PON2, ARMCX5, HFE, HSPA4L, FXYD6-FXYD2, SLC16A6, SLC39A10, USH1C, OR14A16, LAMB1, RP11-427E4.1, ACTG1P10, KCNJ15, TOPORS, RP3-370M22.8, ALG1L15P, EDIL3, RDH10, CYTL1, AKR1B1, RP11-74D7.1, TAS2R6P, FXYD2,
PMS2P11, RP11-204C16.4, CRIM1, RP11-193H5.7, APP, CCDC61, WSCD1, HSBP1, ITPRIPL1, CNTNAP1, PDK4, B4GAT1, C2orf15, THAP12P7, COL4A1, DOCK1, GPR79P, MICU1, LRATD2, MRC2, IL17A, NPPC, SERBP1P1, LSM11, UNGP1,
TLL2, DNAJC9, FAM199X, ENTPD7, NF2, SEMA4F, RP11-834C11.7, PAQR5, RPL23AP23, RP11-153M7.1, RAB40A, APAF1, CDKN1A, RP11-241J12.3, F2R, BEND4, HSDL2, AC069063.2, NHS, NKX2-4, NQO1, MYOF, EML1, JAK2, ZIM3,
AK5, SLC48A1, AK4P3, RPL23AP67, ROBO2, ANKRD34B, ZNF969P, RPL36AP21, CD24, EPAS1, ZNF816-ZNF321P, ZNF25, TMEM233, MTCP1, GABARAPL1, HS6ST2, FBXO36, CCT6A2P, RP11-51O6.1, GGT4P, H4C15, RNF182, RP1-128M12.3, FAS, EIF4A2P2,
GPX7, HDGFP1, RP11-111F5.2, ANKRD46, RIMBP3C, GPRIN2, CYS1, GSTCD, ZNF671, SPNS3, RPS15P9, KIAA0319L, GLS, IDE, RP1-169K13.3, HKDC1, RP11-231N9.1, RP11-212P7.1, LRRC40, SSC4D, PGAM1, CCSAP, SLC2A13, ILF2P1, CARMIL1
